# establishment of localization in cell

Organism: Xenopus laevis
Source: Gene Ontology annotations
Aspect: biological process
Further genes annotated only to more specific terms: 479
Evidence codes: IEA electronic annotation

Any process, occurring in a cell, that localizes a substance or cellular component. This may occur via movement, tethering or selective degradation.

Genes annotated directly: acts upstream of or within, IEA (9):
- bin1.L (bridging integrator 1 L homeolog)
- bin1.S (bridging integrator 1 S homeolog)
- cracr2a.S (calcium release activated channel regulator 2A S homeolog)
- ift122.L (intraflagellar transport 122 L homeolog)
- rab44.L (RAB44, member RAS oncogene family L homeolog)
- slc18a3.L (solute carrier family 18 (vesicular acetylcholine transporter), member 3 L homeolog)
- slc18a3.S (solute carrier family 18 (vesicular acetylcholine transporter), member 3 S homeolog)
- stxbp1.L (syntaxin binding protein 1 L homeolog)
- stxbp1.S (syntaxin binding protein 1 S homeolog)

Identifier: GO:0051649
Synonyms: establishment of localisation in cell
Parent terms: is a establishment of localization; part of cellular localization
Child terms with annotated genes: platelet degranulation (1); neurotransmitter secretion (12); synaptic vesicle exocytosis (5); synaptic vesicle recycling (1); intracellular transport (457); establishment of spindle localization (7); establishment of vesicle localization (6); synaptic vesicle cycle (5); presynaptic endocytosis (1)
